Organism: Drosophila melanogaster
Source: Alliance of Genome Resources curated wild-type expression

Genes expressed here (1):
- Mhc (Myosin heavy chain): (adult stage, RNA in situ) PMID:2071673

Structure: muscle cell of wing basalar muscle b2
Muscle cell that is part of a wing basalar muscle b2.
Identifier: FBbt:00003385
Synonyms: b2 cell; m.ab. 2 cell; muscle cell of basalar muscle 51; muscle cell of direct flight muscle 51; pa3 cell; sternobasalar muscle cell
Parent terms: is a muscle cell of basalar muscle; part of wing basalar muscle b2
